autosomal dominant nonsyndromic deafness 76
Xenopus tropicalis, Alliance of Genome Resources disease annotations

An autosomal dominant nonsyndromic deafness characterized by progressive or nonprogressive hearing loss with variable age at onset and typically is more severe at higher frequencies that has material basis in heterozygous mutation in the PLS1 gene on chromosome 3q23.

Identifier: DOID:0112167
Synonyms: autosomal dominant deafness 76; DFNA76; HEARING LOSS, AUTOSOMAL DOMINANT 76; PLS1-RELATED CONDITION
Parent terms: is a autosomal dominant nonsyndromic deafness
Evidence codes: IEA electronic annotation

Associated genes (1):
- pls1 (plastin 1): implicated via orthology, IEA based on PLS1 (Hsa)
